RGS22 (Homo sapiens): relations recorded in curated interaction databases

RGS22 interacts with FBXO7 (BioGRID) [PMID 27503909]; GSK3B (IntAct) [PMID 17353931]; PDIA6 (IntAct/BioGRID) [PMID 30021884]; PSMD14 (BioGRID) [PMID 30745168]; STAU1 (BioGRID) [PMID 30948266].